TG(22:0/22:4(7Z,10Z,13Z,16Z)/22:2(13Z,16Z))
Homo sapiens, Harmonizome dataset HMDB Metabolites of Enzymes

Link: http://www.hmdb.ca/metabolites/HMDB46796
Set type: metabolite
Association: protein-metabolite associations by manual literature curation
Measurement: association by literature curation

Genes (34):
- APOA1 (apolipoprotein A1)
- APOA4 (apolipoprotein A4)
- APOA5 (apolipoprotein A5)
- APOB (apolipoprotein B)
- APOC3 (apolipoprotein C3)
- APOE (apolipoprotein E)
- CD36 (CD36 molecule (CD36 blood group))
- CEL (carboxyl ester lipase)
- CES1 (carboxylesterase 1)
- CETP (cholesteryl ester transfer protein)
- CPT1A (carnitine palmitoyltransferase 1A)
- CPT1B (carnitine palmitoyltransferase 1B)
- CPT2 (carnitine palmitoyltransferase 2)
- DGAT1 (diacylglycerol O-acyltransferase 1)
- DGAT2 (diacylglycerol O-acyltransferase 2)
- LIPA (lipase A, lysosomal acid type)
- LIPC (lipase C, hepatic type)
- LIPE (lipase E, hormone sensitive type)
- LIPF (lipase F, gastric type)
- LIPG (lipase G, endothelial type)
- LPL (lipoprotein lipase)
- MGLL (monoglyceride lipase)
- MOGAT1 (monoacylglycerol O-acyltransferase 1)
- MOGAT2 (monoacylglycerol O-acyltransferase 2)
- MOGAT3 (monoacylglycerol O-acyltransferase 3)
- MTTP (microsomal triglyceride transfer protein)
- P4HB (prolyl 4-hydroxylase subunit beta)
- PLB1 (phospholipase B1)
- PNLIP (pancreatic lipase)
- PNLIPRP1 (pancreatic lipase related protein 1)
- PNLIPRP2 (pancreatic lipase related protein 2 (gene/pseudogene))
- PNPLA3 (patatin like domain 3, 1-acylglycerol-3-phosphate O-acyltransferase)
- PNPLA4 (patatin like domain 4, phospholipase and triacylglycerol lipase)
- SLC27A1 (solute carrier family 27 member 1)
